cardiac muscle tissue regeneration
Danio rerio, ZFIN single-gene phenotypes, by affected structure or process

The regrowth of cardiac muscle tissue to repair injured or damaged muscle fibers in the postnatal stage.

Identifier: GO:0061026
Parent terms: is a tissue regeneration
Aspect: biological process

Genes whose perturbation gives this phenotype (1):
- cdk9 (cyclin dependent kinase 9): (decreased occurrence) f1Tg + MO3-cdk9 ZDB-PUB-151107-2
